# Royer Syndrome

Organism: Homo sapiens
Source: DisGeNET, all sources
Class: Disease or Syndrome

Score 0.3 or more (12):
- SNHG14 (small nucleolar RNA host gene 14)
- NDN (necdin, MAGE family member)
- SNRPN (small nuclear ribonucleoprotein polypeptide N)
- MKRN3 (makorin ring finger protein 3)
- HERC2 (HECT and RLD domain containing E3 ubiquitin protein ligase 2)
- MKRN3-AS1 (MKRN3 antisense RNA 1)
- NPAP1 (nuclear pore associated protein 1)
- MAGEL2 (MAGE family member L2)
- PWAR1 (Prader Willi/Angelman region RNA 1)
- SNORD115-1 (small nucleolar RNA, C/D box 115-1)
- PWRN1 (Prader-Willi region non-protein coding RNA 1)
- SNORD116-1 (small nucleolar RNA, C/D box 116-1)

UMLS: C0265222
